Organism: Homo sapiens
Source: miEAA, miRTarBase mature

microRNAs (65):
hsa-miR-124-3p hsa-miR-1247-3p hsa-miR-1255b-2-3p hsa-miR-1275 hsa-miR-1285-3p hsa-miR-196a-3p hsa-miR-223-5p hsa-miR-2276-5p hsa-miR-25-5p hsa-miR-3152-3p hsa-miR-3187-5p hsa-miR-328-5p hsa-miR-338-3p hsa-miR-3613-3p hsa-miR-3672 hsa-miR-371a-5p hsa-miR-371b-5p hsa-miR-372-5p hsa-miR-373-5p hsa-miR-377-5p hsa-miR-4258 hsa-miR-4260 hsa-miR-4284 hsa-miR-4310 hsa-miR-4440
hsa-miR-4469 hsa-miR-4485-5p hsa-miR-450a-2-3p hsa-miR-455-3p hsa-miR-4665-5p hsa-miR-4797-5p hsa-miR-5011-3p hsa-miR-508-3p hsa-miR-5189-5p hsa-miR-5572 hsa-miR-5586-3p hsa-miR-574-5p hsa-miR-586 hsa-miR-6086 hsa-miR-612 hsa-miR-616-5p hsa-miR-642a-5p hsa-miR-6499-3p hsa-miR-6516-5p hsa-miR-658 hsa-miR-661 hsa-miR-675-3p hsa-miR-6751-5p hsa-miR-6760-3p hsa-miR-6795-5p
hsa-miR-6803-5p hsa-miR-6807-5p hsa-miR-6860 hsa-miR-6864-3p hsa-miR-6867-5p hsa-miR-6885-5p hsa-miR-6887-5p hsa-miR-6892-3p hsa-miR-7108-3p hsa-miR-7109-5p hsa-miR-7157-5p hsa-miR-759 hsa-miR-7977 hsa-miR-873-3p hsa-miR-939-3p

microRNA set: PHF7
